Gene set: Postural Orthostatic Tachycardia Syndrome
Species: Homo sapiens
Database: Harmonizome dataset DisGeNET Gene-Disease Associations
Link: https://www.disgenet.org/browser/0/1/0/C1299624
Set type: disease
Association: gene-disease associations curated from genetic association studies
Measurement: genetic association by data aggregation from genome-wide association and other genetic association studies

Genes (25):
ACKR3 ADRA1A ADRA2B ADRB2 AGT AGTR1 BRS3 CCHCR1 CD59 CXCR6 DBH EDNRA ELK3 EPHB1 FLVCR1 GPR42 LPAR2 NOS3 REN RETN SELENBP1 SHBG SLC44A1 SLC6A2 SSTR4
